GO term: B cell homeostasis
Species: Macaca mulatta
Database: Gene Ontology annotations
Description: The process of regulating the proliferation and elimination of B cells such that the total number of B cells within a whole or part of an organism is stable over time in the absence of an outside stimulus.
Identifier: GO:0001782
Synonyms: B lymphocyte homeostasis; B-cell homeostasis; B-lymphocyte homeostasis
Parent terms: is a lymphocyte homeostasis
Child terms with annotated genes: B-1 B cell homeostasis (1)
Aspect: biological process
Evidence codes: IBA biological aspect of ancestor; IEA electronic annotation

Genes annotated directly (5):
- NCKAP1L (NCK associated protein 1 like): involved in, IEA
- TRAF3IP2 (TRAF3 interacting protein 2): involved in, IEA
- DOCK10 (dedicator of cytokinesis 10): involved in, IEA
- GAPT (GRB2 binding adaptor protein, transmembrane): involved in, IBA
- TNFRSF13B (TNF receptor superfamily member 13B): involved in, IBA

Further genes annotated to more specific terms (1):
TNFAIP3
